Organism: Rattus norvegicus
Source: miEAA, GO Annotations indirect mature

microRNAs (1):
- rno-miR-29b-3p

microRNA set: tendon development (GO:0035989)
